negative regulation of translational elongation
Dictyostelium discoideum, Gene Ontology annotations

Any process that stops, prevents, or reduces the frequency, rate or extent of translational elongation.

Identifier: GO:0045900
Synonyms: down regulation of translational elongation; down-regulation of translational elongation; downregulation of translational elongation
Parent terms: is a regulation of translational elongation; is a negative regulation of translation
Regulates: negatively regulates translational elongation
Child terms with annotated genes: negative regulation of translational frameshifting (3)
Aspect: biological process
Evidence codes: IEA electronic annotation

Genes annotated directly (2):
- abcF3 (ABC transporter-related protein): involved in, IEA
- srp9 (signal recognition particle 9 kDa subunit): involved in, IEA

Further genes annotated to more specific terms (3):
DDB_G0285529, DDB_G0285531, gpbB
